# meiotic spindle (GO:0072687)

Organism: Drosophila melanogaster
Source: FlyEnrichr library GO Cellular Component 2018
Set type: genes annotated to a Gene Ontology cellular component

Genes (12):
aurB aust borr CG7794 Det dgt2 gammaTub37C Incenp Klp10A ncd ssp2 wac
